RPL17B
Saccharomyces cerevisiae, YeastEnrichr library PPI Hubs BioGRID 2018

Set type: interaction partners of the named gene

Genes (61):
- RMP1 (Rmp1p)
- RPC82 (DNA-directed RNA polymerase III subunit C82)
- SMU2 (Smu2p)
- CDC28 (cyclin-dependent serine/threonine-protein kinase CDC28)
- CPR6 (peptidylprolyl isomerase CPR6)
- RDN37-1 (miscRNA)
- MAK21 (RNA-binding ribosome biosynthesis protein MAK21)
- MLP1 (Mlp1p)
- RQC1 (Rqc1p)
- ULP2 (SUMO protease ULP2)
- SNF1 (AMP-activated serine/threonine-protein kinase catalytic subunit SNF1)
- SBP1 (Sbp1p)
- TMA108 (Tma108p)
- CMK1 (calmodulin-dependent protein kinase CMK1)
- RDN37-2 (miscRNA)
- PAT1 (deadenylation-dependent mRNA-decapping factor PAT1)
- NOP15 (rRNA-binding ribosome biosynthesis protein NOP15)
- RPN10 (proteasome regulatory particle base subunit RPN10)
- URA7 (CTP synthase URA7)
- VID30 (glucose-induced degradation complex subunit VID30)
- SSB2 (Hsp70 family ATPase SSB2)
- PUF2 (Puf2p)
- PUF3 (mRNA-binding protein PUF3)
- SCP160 (Scp160p)
- NOG2 (putative GTPase NOG2)
- SLF1 (Slf1p)
- CDC48 (AAA family ATPase CDC48)
- NSA1 (ribosome biosynthesis protein NSA1)
- RPF2 (rRNA-binding ribosome biosynthesis protein RPF2)
- RVB1 (RuvB family ATP-dependent DNA helicase pontin)
- SAM50 (SAM complex subunit SAM50)
- FIN1 (Fin1p)
- SRO9 (Sro9p)
- BFR1 (Bfr1p)
- GIS2 (mRNA-binding translational activator GIS2)
- UBC
- RKR1 (ubiquitin-protein ligase RKR1)
- CMK2 (calmodulin-dependent protein kinase CMK2)
- SRB6 (Srb6p)
- SPB4 (ATP-dependent RNA helicase SPB4)
- RRP17 (rRNA-processing protein RRP17)
- HMG2 (hydroxymethylglutaryl-CoA reductase (NADPH) HMG2)
- EFG1 (Efg1p)
- RPL16A (60S ribosomal protein uL13 RPL16A)
- CRM1 (exportin CRM1)
- TOM1 (E3 ubiquitin-protein ligase TOM1)
- TMA46 (translation machinery-associated protein TMA46)
- OTU1 (ubiquitin-specific protease OTU1)
- UBP13 (ubiquitin-specific protease UBP13)
- NOP7 (mRNA-binding ribosome synthesis protein NOP7)
- UBP3 (mRNA-binding ubiquitin-specific protease UBP3)
- RRP5 (Rrp5p)
- DHH1 (DExD/H-box ATP-dependent RNA helicase DHH1)
- RPB3 (DNA-directed RNA polymerase II core subunit RPB3)
- RLP7 (Rlp7p)
- VID24 (glucose-induced degradation complex subunit VID24)
- CDC24 (Rho family guanine nucleotide exchange factor CDC24)
- URB2 (ribosome biogenesis protein URB2)
- RPN11 (proteasome regulatory particle lid subunit RPN11)
- HYP2 (translation elongation factor eIF-5A)
- SSA1 (Hsp70 family ATPase SSA1)
